# PD233334

Organism: Homo sapiens
Source: Probes & Drugs

Targets (7):
- FBXO3 (F-box protein 3): biochemical pActivity 5.35
- FFP: biochemical pActivity 5.5
- FTL (ferritin light chain): biochemical pActivity 4.5
- GAA (alpha glucosidase): biochemical pActivity 4.85
- NPC1 (NPC intracellular cholesterol transporter 1): biochemical pActivity 5.45
- RAB9A (RAB9A, member RAS oncogene family): biochemical pActivity 5.4
- RORC (RAR related orphan receptor C): biochemical pActivity 5.2
